C21orf58
Homo sapiens, miEAA, NPInter precursor

microRNAs (3):
hsa-mir-107, hsa-mir-206, hsa-mir-6807
